ADRB1 (Homo sapiens): relations recorded in MSigDB transcription factor motif sets

ADRB1 has its expression controlled by EBF2; FOXD1; FOXF2; GTF3A; MYOD1; SP1; SPZ1; TCF3; VDR.